Gene set: Desmoplastic Small Round Cell Tumor
Species: Homo sapiens
Database: Harmonizome dataset HuGE Navigator Gene-Phenotype Associations
Description: Desmoplastic small round cell tumor (DSRCT) is an aggressive soft tissue cancer that typically arises in serous lined surfaces of the abdominal or pelvic peritoneum, and spreads to the omentum, lymph nodes and hematogenously disseminates especially to the liver. Extraserous primary location has been reported in exceptional cases. (Orphanet Rare Disease Ontology, Orphanet_83469)
Set type: phenotype
Association: gene-phenotype associations by automated GWAS curation
Measurement: genetic association by text-mining

Genes (7):
- ALK (ALK receptor tyrosine kinase)
- BRAF (B-Raf proto-oncogene, serine/threonine kinase)
- CTNNB1 (catenin beta 1)
- FGFR4 (fibroblast growth factor receptor 4)
- MAP2K1 (mitogen-activated protein kinase kinase 1)
- PIK3CA (phosphatidylinositol-4,5-bisphosphate 3-kinase catalytic subunit alpha)
- RASA1 (RAS p21 protein activator 1)
